Therapeutic Target Database, successful target

Drugs by highest clinical status
Approved: Muromonab (binder)
Phase 2: Resimmune (modulator); Ertumaxomab
Phase 1: MT-110; Autologous T-cell therapy

Function: When antigen presenting cells (APCs) activate T-cell receptor (TCR), TCR-mediated signals are transmitted across the cell membrane by the CD3 chains CD3D, CD3E, CD3G and CD3Z. All CD3 chains contain immunoreceptor tyrosine-based activation motifs (ITAMs) in their cytoplasmic domain. Upon TCR engagement, these motifs become phosphorylated by Src family protein tyrosine kinases LCK and FYN, resulting in the activation of downstream signaling pathways. In addition of this role of signal transduction in T-cell activation, CD3E plays an essential role in correct T-cell development. Initiates the TCR-CD3 complex assembly by forming the two heterodimers CD3D/CD3E and CD3G/CD3E. Participates also in internalization and cell surface down-regulation of TCR-CD3 complexes via endocytosis sequences present in CD3E cytosolic region. Part of the TCR-CD3 complex present on T-lymphocyte cell surface that plays an essential role in adaptive immune response.
Synonyms: T3E; T-cell surface glycoprotein CD3 epsilon chain; T-cell surface antigen T3/Leu-4 epsilon chain; CD3e
Gene: CD3E
Target: T-cell surface glycoprotein CD3 epsilon (CD3E)
